# Jervell and Lange-Nielsen syndrome ORPHA:90647

Organism: Homo sapiens
Source: Enrichr library Orphanet Augmented 2021
Set type: genes associated with a disease
Resource: http://www.orphadata.org/

Genes (102):
MS4A6A IL10RA SIGLEC9 CLEC4D SIRPD CD300C LILRA3 CYBB ITGAM PRAM1 TLR2 MS4A7 LRRC25 CEACAM4 C1orf162 FGL2 SNX20 NCF4 NCF2 MYBPC3 LILRA5 FGD2 ADGRE3 CD300LB HK3
SIRPB1 HCK C16orf54 TLR8 CLEC4E TREM1 FGR FCGR3A KCNQ1 SIGLEC5 RNASE6 SIRPB2 FCN1 AQP9 CLEC7A LYZ GAPT MPEG1 C11orf21 LILRB4 FCGR3B CXCR2 P2RY13 CFP NCF1
LILRA2 CD300E JAML LILRA6 MNDA MEFV ADGRE2 NCF1B CD300A CTSS NFAM1 SIGLEC10 MS4A14 PILRA KCNE3 DPEP2 LILRB3 FPR2 ALOX5 VNN2 CEACAM3 SIGLEC7 KCNE1 APOBR PTAFR
LILRA1 ITGAX FCER1G CSF3R LST1 TYROBP FPR1 IGSF6 MYO1F CR1 LILRB1 CLEC12A BIN2 AOAH CYTH4 SIGLEC14 CD300LF SLC11A1 MCEMP1 LILRB2 TAGAP RASGRP4 SPI1 C5AR1 FCAR
APOBEC3A NCF1C
